organelle membrane contact site
Macaca mulatta, Gene Ontology annotations

A zone of apposition between the membranes of an organelle with another membrane, either another membrane of the same organelle, a membrane of another organelle, or the plasma membrane. Membrane contact sites (MCSs) are structured by bridging complexes. They are specialized for communication, including the efficient traffic of small molecules such as Ca2+ ions and lipids, as well as enzyme-substrate interactions.

Identifier: GO:0044232
Synonyms: MCS
Parent terms: is a cellular anatomical structure; part of organelle
Child terms with annotated genes: mitochondria-associated endoplasmic reticulum membrane contact site (22); mitochondrial crista junction (2); nucleus-vacuole junction (1); endoplasmic reticulum-vacuole membrane contact site (2); vacuole-isolation membrane contact site (1); endoplasmic reticulum-plasma membrane contact site (14); endoplasmic reticulum-trans-Golgi network membrane contact site (6); endoplasmic reticulum-endolysosomal membrane contact site (10)
Aspect: cellular component
Evidence codes: IBA biological aspect of ancestor; IEA electronic annotation

Genes annotated directly (2):
- ATG2A (autophagy related 2A): is active in, IEA
- GRAMD2A (GRAM domain containing 2A): located in, IEA | is active in, IBA

Genes annotated directly: located in, IEA (9):
- ESYT3 (extended synaptotagmin 3)
- GRAMD1A (GRAM domain containing 1A)
- GRAMD1B (GRAM domain containing 1B)
- GRAMD1C (GRAM domain containing 1C)
- MOSPD2 (motile sperm domain containing 2)
- OSBPL1A (oxysterol binding protein like 1A)
- RMDN3 (regulator of microtubule dynamics 3)
- STARD3 (StAR related lipid transfer domain containing 3)
- STARD3NL (STARD3 N-terminal like)

Further genes annotated to more specific terms (44):
VAPA ATG5 SARAF ATG16L1 TMCC1 LOC114675523 CERT1 SACM1L ACSL4 PIK3R4 G7NMJ0 EIF2AK3 OSBPL10 STX17 PITPNM1 TMEM41B CLCC1 BCAP31 MICU1 FATE1 OSBPL11 MBOAT7 BCL2L10 PDZD8 C2CD2L
CANX TMX1 VPS13A AHCYL1 PITPNM2 VAPB TOMM40 IQSEC1 OSBPL9 SERAC1 ZFYVE1 TMX2 OSBPL8 RAB38 OSBPL5 STIMATE OSBPL3 PSEN1 ZFYVE27
